Gene set: MM1-S
Species: Homo sapiens
Database: Enrichr library DepMap CRISPR GeneDependency CellLines 2023
Set type: genes whose CRISPR knockout reduces the fitness of a cancer cell line
Resource: https://depmap.org/

Genes (640):
CCND2, DPPA2, TSC22D2, H2AC21, MEIOC, LRRC8E, AKT2, STRN, KLF7, DKK1, H1-2, EED, PDF, KCNJ9, TOR1AIP2, SWSAP1, OTX1, MIX23, POLE3, MZT2A, EPOP, DPM1, ROCK2, BOLA3, TLE3,
PDS5A, FADD, CACNB3, TAF13, ZNF658, ZZZ3, HECTD3, DDN, PFDN4, SCNM1, TMEM208, ATXN7, USE1, ZNF417, BLOC1S3, PIK3CA, AVEN, YPEL3, UBAP2L, ARPC2, RARS2, LST1, RBM15, IRS2, GGCT,
CPD, DDX19A, BRCA2, DNAJB9, RELB, MRPL50, ATP2C1, CREBBP, NPEPPS, ALKBH7, COG4, TADA2A, ARHGEF5, DDRGK1, HSP90AA1, AKIRIN1, CACYBP, LCE3A, CDC25B, GPATCH2, MUC20, TIMMDC1, BCAS3, HUS1, ZNF273,
JAZF1, MAPKAP1, MCMBP, COX6C, PROCA1, MBNL1, MGA, RAB6A, RSAD1, TRIR, OAZ1, COIL, SUB1, OR1E2, MARCHF5, PARL, GADD45B, CFDP1, ZNF593, MYO18A, MED19, AGBL3, CEP43, HMGN1, SSR2,
PRCC, TPK1, EPC1, AK2, PTP4A2, RAB13, MT2A, TM2D1, DRAP1, NDUFV2, KDM5C, SMIM7, TADA1, RNF11, PPARGC1B, H3C1, RAC2, SLC25A28, TYRO3, H3C10, IRS1, SPIC, COQ2, SIGLEC11, SELENOH,
OR9G1, MRPS31, CBFB, MT1G, MRPS30, RRAGA, WDTC1, GMNN, SLC35D1, TLCD1, OR10C1, TCEA1, CASC3, OR9A2, CALCB, H3C3, SUZ12, BCDIN3D, NFKB1, TFAP4, TNPO1, MDM2, DLST, OR2T2, UBE2E3,
LLPH, ST3GAL1, SLC25A10, MKRN1, SNAP29, TMEM167A, CDK2AP2, UCK1, HNRNPR, PET117, MT1X, H4C3, COXFA4, AP3S1, MTA2, RPRD2, POLE4, MAP2K2, H2AC25, SUPT20H, SACK1C, XXYLT1, SETD2, EMC6, SYNCRIP,
CHKA, ATP5PO, CIT, NFKB2, SPINT1, TADA3, ZNF143, PCMTD1, RAB18, UQCR10, IL12RB2, BRK1, CTXN1, MRPS28, POGZ, MIER3, NASP, CPAMD8, SEPHS2, FURIN, FDX1, DDI2, TXNDC9, PDCD6, SLC2A1,
ERLEC1, IRF1, NDUFAF3, ERCC4, SUPT7L, VMA21, TRAPPC6A, SVBP, TMEM242, FAHD2A, METTL15, NGLY1, UFM1, NDUFS1, LEMD3, H2BC18, GLRX5, CD164, PDCD5, PGM3, NOA1, JMJD6, LENG8, GLRX3, ARPP19,
CITED2, NDUFB4, MRPL16, MRPL17, SCYL1, CCNF, ARID1A, AMFR, BRD2, EIF3L, ZFR, KRTAP4-3, PAQR3, GATAD2A, COMMD6, CC2D1B, ENTREP3, CENPB, KMT5B, PNOC, C11orf58, UQCC3, TRMT10C, HEATR3, RMND5A,
SLC33A1, SHE, METTL17, ATRX, GOLGA6B, PHF12, ADSS2, INO80D, TMX2, USP17L13, H3C4, UBIAD1, SLC25A51, MED10, PPP1R3E, OR2T27, EID2, OR6C6, TSEN34, H4C1, OR10A4, SIGMAR1, MAP10, MACROH2A1, ENSA,
MBIP, CYC1, GATD3, ABHD11, KLHL6, NAMPT, RING1, TRNP1, HES7, CS, SCG5, MRPL19, MYBL2, MARVELD3, ANGPTL6, MTRF1L, ATP23, NPB, ARMC10, MAPK14, SDF2, NDUFA6, ITPK1, RPE65, C11orf91,
CCDC74B, SLC25A38, LRRC37B, MRPS27, GCN1, HNRNPA1, TTLL11, CA5A, PC, AP3B1, ZC3H13, MINDY2, MRPL58, SIMC1, COX6B1, FBXL6, LIAS, KIAA1143, UNC119, BBLN, ZNF253, PDE12, LTF, DIP2B, CRYGD,
BMF, TXNL1, REX1BD, RILP, HARS2, MAGEH1, ZNF771, RSRC2, DPY19L2, SMAD7, HOXC10, NRDC, FLI1, TSFM, C17orf58, MMGT1, CCDC184, HNRNPUL2, ZFC3H1, SMG8, ZNF296, TMEM230, CIAO2A, NISCH, GGTLC1,
ATXN7L3, KMT2A, LIMD2, MT1F, COMMD8, MED15, CDCP2, BRIP1, NDUFA13, RDM1, CCNT1, DDX39A, NDUFS3, RMI2, OR4C46, TRNAU1AP, COX8A, ZZEF1, COX5B, ARMC5, TOX4, PTOV1, RELA, KAT7, MRPS35,
FRAT2, SPEF1, NDUFB8, TBC1D23, CTAGE9, POU2F1, MRPS9, MPZL1, MEAF6, H2AC8, TXNDC11, TRIM61, DICER1, CYP4F11, TAF6L, FKBP1A, CPEB4, PLAC9, TIPARP, NIPBL, ATP5ME, PDCD2L, SLC20A1, HJV, H4C4,
L3MBTL1, EHMT2, GDE1, H2AC7, ZNF714, GTF2H5, ARHGEF26, HOXC4, TCF3, B3GAT2, DPM3, DUSP22, KIAA1328, SLC25A5, PEF1, NDUFA2, IPPK, BLTP2, ATP5MG, INSR, GLIPR1L1, EMC4, ATP5MC1, CARM1, HAP1,
SFR1, USP32, PPM1D, OCLN, FAF2, HYI, CLPX, KRTAP19-3, RICTOR, DERL2, H2BC10, OR4K1, WHAMM, RAB11A, LAP3, CMIP, PDCD6IP, CAD, SERF2, FOXO3B, ATP1B3, TADA2B, ZMYND8, LAGE3, MICALL1,
H2BC3, APC, ABHD15, MRPL46, CCL4, C2orf68, TAF5L, NDUFB6, FAR2, RRP36, RFK, NDUFB11, TAFAZZIN, OVOL2, NMNAT1, ELOA, MYG1, PYM1, CCDC71L, FBXL14, CDC25A, ZNF217, PCNX3, H3C7, MEF2C,
LMO4, GOT2, MRPS6, DPY30, WHR1, GATC, C16orf86, SLIRP, RAP2A, ADNP, RGS2, VPS53, KIF18B, CYP2A13, GRSF1, SSX5, MAF, MRPL3, VOPP1, OST4, SAP130, POU2AF1, KRTAP5-1, MRPL9, KIF2C,
COX11, CCDC12, AQP7, TMEM185B, SLC38A2, DSCC1, CNPY2, CSH2, SETDB1, VCF2, CCDC43, ZFP36L2, CDK6, CNBP, NACA2, EFR3A, MED13L, LAMTOR4, LUC7L2, CKS2, SRRD, KLHL11, OR4N2, MRPL44, PCGF6,
RNF181, EP300, ALG5, NFE2L3, RABL2A, NAA30, TAF1D, GATAD1, TRAPPC13, GCSH, RPRD1B, RDH5, LRCH3, SEL1L, IGF1R, C1QBP, EPC2, UMPS, MRPL15, KRAS, XRCC2, KRT33A, ARHGAP45, TMSB10, TRMT61B,
IKBKB, PACS1, ANXA2R, UBE2Q1, IRF4, UNC50, MEMO1, WDR73, TWF1, CD276, PIM2, VPS54, CERS2, MRPS26, VKORC1L1, COA3, DRG1, OR8A1, TTC9C, ARF6, ARID3B, TSC2, FAM76B, MEN1, GLS,
TOR2A, CNIH4, XTBD1, COA5, HSP90AB1, DNAJA1, EXOC2, LSM12, NPM3, MRPS18B, H1-4, ARID2, DPH2, XKR7, FAM50A, STARD7, RNF103, PTMS, RASA4, PSME2, CAV2, SETBP1, KIFBP, NDUFB2, SDF2L1,
TMEM97, ZBTB38, NFRKB, OVCA2, RGP1, ANP32E, NDUFS2, WDR44, MED24, ENPP7, SMARCD1, DEPDC1, UBFD1, REV3L, MEX3A, MANF, MARCHF9, L3MBTL3, SINHCAF, SELENOW, PTTG1, OR1D5, MPV17L2, NDUFC1, DMAC1,
PHC1, SLC19A3, EML6, MRPL51, FBXO11, RNF168, RAF1, RAC3, ZNF284, POLQ, DPM2, KRTAP10-9, PRRX1, UQCRQ, PRPF39
